REACTOME_ATP_DEPENDENT_CHROMATIN_REMODELERS
Mus musculus, MSigDB 2026.2.Mm, Reactome pathways

ATP-dependent chromatin remodelers

Exact source: R-MMU-9932444

Members (132):
- Actg1 (actin, gamma, cytoplasmic 1)
- Actl6a (actin-like 6A)
- Adnp (activity-dependent neuroprotective protein)
- Arid1a (AT-rich interaction domain 1A)
- Bcl11a (BCL11 transcription factor A)
- Bcl11b (B cell leukemia/lymphoma 11B)
- Bcl7a (B cell CLL/lymphoma 7A)
- Bcl7b (B cell CLL/lymphoma 7B)
- Bcl7c (B cell CLL/lymphoma 7C)
- Bicra (BRD4 interacting chromatin remodeling complex associated protein)
- Bicral (BRD4 interacting chromatin remodeling complex associated protein like)
- Brd7 (bromodomain containing 7)
- Brd9 (bromodomain containing 9)
- Cbx1 (chromobox 1)
- Cdk2ap1 (cyclin dependent kinase 2 associated protein 1)
- Cdk2ap1rt (cyclin dependent kinase 2 associated protein 1 retrotransposed)
- Cdk2ap2 (cyclin dependent kinase 2 associated protein 2)
- Chd3 (chromodomain helicase DNA binding protein 3)
- Chd4 (chromodomain helicase DNA binding protein 4)
- Chd5 (chromodomain helicase DNA binding protein 5)
- Chd7 (chromodomain helicase DNA binding protein 7)
- Chd8 (chromodomain helicase DNA binding protein 8)
- Ctnnb1 (catenin beta 1)
- Dpf1 (double PHD fingers 1)
- Dpf2 (double PHD fingers 2)
- Dpf3 (double PHD fingers 3)
- Fam124b (family with sequence similarity 124, member B)
- Gatad2a (GATA zinc finger domain containing 2A)
- Gatad2b (GATA zinc finger domain containing 2B)
- H2ab1 (H2A.B variant histone 1)
- H2ab2 (H2A.B variant histone 2)
- H2ab3 (H2A.B variant histone 3)
- H2ac1 (H2A clustered histone 1)
- H2ac10 (H2A clustered histone 10)
- H2ac11 (H2A clustered histone 11)
- H2ac12 (H2A clustered histone 12)
- H2ac13 (H2A clustered histone 13)
- H2ac15 (H2A clustered histone 15)
- H2ac18 (H2A clustered histone 18)
- H2ac19 (H2A clustered histone 19)
- H2ac20 (H2A clustered histone 20)
- H2ac22 (H2A clustered histone 22)
- H2ac23 (H2A clustered histone 23)
- H2ac24 (H2A clustered histone 24)
- H2ac4 (H2A clustered histone 4)
- H2ac6 (H2A clustered histone 6)
- H2ac7 (H2A clustered histone 7)
- H2ac8 (H2A clustered histone 8)
- H2aj (H2J.A histone)
- H2ax (H2A.X variant histone)
- H2az2 (H2A.Z histone variant 2)
- H2bc1 (H2B clustered histone 1)
- H2bc11 (H2B clustered histone 11)
- H2bc12 (H2B clustered histone 12)
- H2bc13 (H2B clustered histone 13)
- H2bc15 (H2B clustered histone 15)
- H2bc18 (H2B clustered histone 18)
- H2bc21 (H2B clustered histone 21)
- H2bc22 (H2B clustered histone 22)
- H2bc23 (H2B clustered histone 23)
- H2bc24 (H2B clustered histone 24)
- H2bc26 (H2B clustered histone 26)
- H2bc27 (H2B clustered histone 27)
- H2bc3 (H2B clustered histone 3)
- H2bc4 (H2B clustered histone 4)
- H2bc6 (H2B clustered histone 6)
- H2bc7 (H2B clustered histone 7)
- H2bc8 (H2B clustered histone 8)
- H2bc9 (H2B clustered histone 9)
- H3c1 (H3 clustered histone 1)
- H3c10 (H3 clustered histone 10)
- H3c11 (H3 clustered histone 11)
- H3c13 (H3 clustered histone 13)
- H3c14 (H3 clustered histone 14)
- H3c15 (H3 clustered histone 15)
- H3c2 (H3 clustered histone 2)
- H3c3 (H3 clustered histone 3)
- H3c4 (H3 clustered histone 4)
- H3c6 (H3 clustered histone 6)
- H3c7 (H3 clustered histone 7)
- H3c8 (H3 clustered histone 8)
- H3f3a (H3.3 histone A)
- H3f3b (H3.3 histone B)
- H4c1 (H4 clustered histone 1)
- H4c11 (H4 clustered histone 11)
- H4c12 (H4 clustered histone 12)
- H4c14 (H4 clustered histone 14)
- H4c16 (H4 histone 16)
- H4c17 (H4 clustered histone 17)
- H4c18 (H4 clustered histone 18)
- H4c2 (H4 clustered histone 2)
- H4c3 (H4 clustered histone 3)
- H4c4 (H4 clustered histone 4)
- H4c6 (H4 clustered histone 6)
- H4c8 (H4 clustered histone 8)
- H4c9 (H4 clustered histone 9)
- Hdac1 (histone deacetylase 1)
- Ikzf2 (IKAROS family zinc finger 2)
- Ikzf3 (IKAROS family zinc finger 3)
- Mbd2 (methyl-CpG binding domain protein 2)
- Mbd3 (methyl-CpG binding domain protein 3)
- Mbd3l1 (methyl-CpG binding domain protein 3-like 1)
- Mbd3l2 (methyl-CpG binding domain protein 3-like 2)
- Mta1 (metastasis associated 1)
- Mta2 (metastasis-associated gene family, member 2)
- Mta3 (metastasis associated 3)
- Nr2c2 (nuclear receptor subfamily 2, group C, member 2)
- Nr2f2 (nuclear receptor subfamily 2, group F, member 2)
- Pbrm1 (polybromo 1)
- Phf6 (PHD finger protein 6)
- Pwwp2a (PWWP domain containing 2A)
- Pwwp2b (PWWP domain containing 2B)
- Rbbp4 (retinoblastoma binding protein 4, chromatin remodeling factor)
- Rbbp7 (retinoblastoma binding protein 7, chromatin remodeling factor)
- Smarca4 (SWI/SNF related, matrix associated, actin dependent regulator of chromatin, subfamily a, member 4)
- Smarcb1 (SWI/SNF related BAF chromatin remodeling complex subunit B1)
- Smarcc1 (SWI/SNF related BAF chromatin remodeling complex subunit C1)
- Smarcc2 (SWI/SNF related BAF chromatin remodeling complex subunit C2)
- Smarcd1 (SWI/SNF related BAF chromatin remodeling complex subunit D1)
- Smarcd2 (SWI/SNF related BAF chromatin remodeling complex subunit D2)
- Smarcd3 (SWI/SNF related BAF chromatin remodeling complex subunit D3)
- Smarce1 (SWI/SNF related BAF chromatin remodeling complex subunit E1)
- Ss18 (SS18, subunit of BAF chromatin remodeling complex)
- Ss18l1 (SS18, nBAF chromatin remodeling complex subunit like 1)
- Sumo1 (small ubiquitin-like modifier 1)
- Ube2i (ubiquitin-conjugating enzyme E2I)
- Wdr5 (WD repeat domain 5)
- Zfp532 (zinc finger protein 532)
- Zfp592 (zinc finger protein 592)
- Zfp687 (zinc finger protein 687)
- Zfp827 (zinc finger protein 827)
- Zmynd8 (zinc finger, MYND-type containing 8)
